Organism: Homo sapiens
Source: Harmonizome
Statements describing functions of genes distilled from biomedical publications

RASSF1, WIF1, WNT1 (procaine; A benzoate ester, formally the result of esterification of 4-aminobenzoic acid with 2-diethylaminoethanol but formed experimentally by reaction of ethyl 4-aminobenzoate with 2-diethylaminoethanol. (Chemical Entities of Biological Interest Ontology, CHEBI_8430))
CTCF, STAG1 (scc3sa1)
FLNB, MTMR2, SBF2 (sbf2; SET binding factor 2. This gene encodes a pseudophosphatase and member of the myotubularin-related protein family. This gene maps within the CMT4B2 candidate region of chromosome 11p15 and mutations in this gene have been associated with Charcot-Marie-Tooth Disease, type 4B2. [provided by RefSeq, Jul 2008] (NCBI Entrez Gene Database, 81846))
KCNK10, TLR2, TLR4 (ati)
KDR, MIR185 (mirna185)
NAT1, NAT2 (arylamine)
NLRP3, PLG (canis)
CARD14, CD177, GYPA, JAK2 (rubra)
CD244, CYP2C19, HLA-DRB1 (sore)
BAD, FGFR1, PAK1, RAF1, ZMYM2 (s112)
MIR200C, SNAI1, ZEB1 (mir200f)
F10, F8 (phe2014)
CYP1B1, NF1 (ectropion)
ABCG2, BCL2, DCK, FLT3, RRM2B (clofarabine)
CTSB, NRG1 (p0019)
AGO2, PTGS2, SORT1, TGFB1I1 (roll)
HAS2, P2RY14, STAT3 (p2y14)
CA10, PKDCC (sgk493)
APOC3, CETP, KCNJ11, NKX2-5, SLC30A8, SP4 (ica)
CCND1, CCNE2 (sheta2)
CLEC1B, GDF2, PDPN (bloodlymphatic)
AKT1, MAPK14, MAPK8, RAF1, RASSF1, STK3 (t117t384)
MGA, SCGB2A2, ZMYND11 (mga; MGA, MAX dimerization protein.  (NCBI Entrez Gene Database, 23269))
APOE, FMR1 (arithmetic)
AIP, GPR101 (gigantism)
LMO2, MIR142, MIR223, UGT1A1 (mir142)
PI4KA, PI4KB (pik4ca)
CXCL11, CXCR3 (s245)
CCL2, RHOA, ROCK1, VCAM1 (fasudil)
CHM, IGF1 (irregularity)

Collection: GeneRIF Biological Term Annotations
